Disease: lip cancer
Species: Rattus norvegicus
Database: Alliance of Genome Resources disease annotations
Identifier: DOID:8564
Synonyms: malignant neoplasm of commissure of lip; malignant neoplasm of external lip, not specified as upper or lower; malignant neoplasm of labial commissure of lip; malignant neoplasm of lip; malignant neoplasm of lip, external; malignant neoplasm of lip, inner aspect
Parent terms: is a oral cavity cancer; is a Lip Neoplasms
Evidence codes: IEA electronic annotation

Associated genes (1):
- Il10 (interleukin 10): marker via orthology, IEA based on IL10 (Hsa)
